Organism: Homo sapiens
Source: ChEA3 tissue library, ovary
Content: genes co-expressed with the factor in samples of this tissue

Co-expressed genes (300):
ZAR1, RP11-669B18.1, MRPS25, MAPK12, BRINP3, TERF1P2, DDX39B, PPM1G, RPS26P4, RP11-250H24.2, SHISAL2B, HMGB3P18, IFT27, CXADRP3, RTN2, MAB21L1, SNRNP70, PEBP1P1, DAZAP1, KLHL17, ASPHD1, LUC7L, CBX8, PGP, NES,
SMIM45, MAB21L2, EPOP, MTND4P24, SLC10A4, SRRT, AC006026.9, NASP, THOP1, RP11-69M1.4, NT5C, CGB7, AC009120.3, PCOLCE, CTB-50L17.10, PDLIM7, CYSLTR2, LRRC45, RP11-392E22.5, MSH5-SAPCD1, KIF22, PGPEP1L, CCNL2, ZMYND19, RBM17P4,
RAC3, CTD-2126E3.5, TCOF1, PDF, FAM229A, FANCA, SF3A2, EIF5A, SLC39A3, TMEM89, TOMM40, SPINDOC, MRPL12, MNX1, MTA1, NRM, PABPN1, SLC26A6, IMP4, PKMYT1, SURF2, RP11-298I3.5, LMNB2, NME4, VSIG10L,
ARMCX2, NUTF2P6, KREMEN2, CDC42EP5, SLC25A28, DDX42, ITPKA, PAQR6, ZNF579, DNLZ, GP1BB, CCDC137, PELP1, RP11-80H5.5, DOT1L, GOLGA8A, PRR22, UCK2, HAPLN2, GAMT, FSD1, RPSAP63, RP11-746P2.3, DUS1L, NAA40,
TEAD4, HGF, FREM2, ERCC2, FOXO1B, FOXN4, KPTN, SGCZ, CPNE7, C1QBP, PHF19, PABPC1L, C16orf86, RPS2P32, LSM7, RECQL4, KIF18B, HAPLN1, SRM, NUDC, RSAD1, LUC7L3, ATP8B2, UCN, LURAP1,
TEDC2, PPAN, RPS15, CENPO, C22orf46P, WDR18, SIGMAR1, NTF4, KHSRP, C2CD4C, ANKRD34A, C8orf58, HOXC10, FUS, RP11-274B21.3, C21orf58, NCLN, TRMU, HNRNPA1P16, CDC37, SAMD1, SNAPC2, PUS1, CNNM1, MED15P9,
SP7, CD320, LINC00265-3P, DDX43P3, RP11-552F3.12, TUBG1, MTFP1, MT-CO1, RP11-114H24.4, KHDC4, LLNLF-173C4.2, CTD-2179L22.1, HNRNPABP1, GAS2L1, SNX18P8, TIMM17BP1, ADM5, SLC29A2, LBX1, PLPPR3, DOHH, CTD-2021A8.2, RABL6, PAXX, CTD-2021A8.3,
ARMC9, RBPMS2, EWSR1, TMUB1, TUFM, SENP3, UBTFL10, RP11-805F19.4, MYO19, MCM3, PPIAP29, TEN1-CDK3, MAML1, GOLGA8M, SRSF5, PFN1, RBM15B, RPS19BP1, MEIOB, PFDN2, HMG20B, LONP1, RP11-9E13.4, MT-ND4, TAF6L,
RP11-603J24.7, TRMT1, ZNF428, HNRNPM, MT-ATP6, ATF4P1, ATF4P2, RP11-264F23.1, RPS12P28, EIF4A1P7, RIPPLY2, RP11-251G23.2, RP11-428O23.1, FGD1, PTBP1, MSTO2P, GLI1, ADAM5, TSSK4, RP11-810K23.10, PAICSP4, TIAL1, HBQ1, UBE2L5, RP11-17M15.2,
ZNF580, RPL7P42, CLTB, RP11-573D15.1, BCL2L12, PLPP7, FHL3, PRR14, ATAD3A, TROAP, TRMT2A, TOMM40L, RP11-367E12.4, CLUH, TRABD, QPCTL, RAD54L, DAPK3, AC097721.1, LIG1, VARS1, ANP32BP3, HES4, HOXB6, C16orf90,
RP11-419C19.3, RIN1, RP4-669L17.8, RP5-916O11.3, RP11-375N9.2, DIRAS1, DESI1, FBP2, VDAC1P2, RP11-846F4.6, EVA1B, ANKRD13B, RP11-477L16.2, SDHCP2, MXD3, MRPS5, PKN3, PFDN6, CSNK1G2, CDRT15, HSPD1P6, CAAP1, RAB34, ITPRIPL1, PPRC1,
RPL23AP52, PRMT1, GPR63, ADPGK, CERS1, FGFBP3, KRT18P61, HOXB9, MZT2B, RP11-117N2.2, VARS2, RP11-403F21.4, POLD1, CDC34, CDC45, THEM5, SGTA, OXCT2, MT-CO3, MCM7, TAFAZZIN, LHX8, AC024937.6, LMNB1, INO80E

Transcription factor: ZNF692 (zinc finger protein 692)
